# Delavirdine

Organism: Homo sapiens
Source: DSigDB
Evidence: approved drug, PubChem bioassay activity

Targets (3):
- ABCC1 (ATP binding cassette subfamily C member 1 (ABCC1 blood group))
- ABCC3 (ATP binding cassette subfamily C member 3)
- ABCC2 (ATP binding cassette subfamily C member 2)
